GO term: cellular response to alkaloid
Species: Gallus gallus
Database: Gene Ontology annotations
Description: Any process that results in a change in state or activity of a cell (in terms of movement, secretion, enzyme production, gene expression, etc.) as a result of an alkaloid stimulus. Alkaloids are a large group of nitrogenous substances found in naturally in plants, many of which have extracts that are pharmacologically active.
Identifier: GO:0071312
Parent terms: is a response to alkaloid; is a cellular response to nitrogen compound
Child terms with annotated genes: cellular response to caffeine (4); cellular response to cocaine (4); cellular response to isoquinoline alkaloid (1); cellular response to staurosporine (2); cellular response to camptothecin (2)
Aspect: biological process
Evidence codes: IBA biological aspect of ancestor

Genes annotated directly (1):
- PPP1R1B (protein phosphatase 1 regulatory inhibitor subunit 1B): involved in, IBA

Further genes annotated to more specific terms (13):
BLM CACNA1S CASP6 CASP7 CASQ2 LOC101748756 PPP1R19B RAD51 RYR2 SLC1A1 SLC1A2 SLC1A3 TGM2
